# runx2a

Organism: Danio rerio
Source: FishEnrichr library GO Biological Process 2018
Set type: genes annotated to a Gene Ontology biological process

Genes (23):
- epas1a (endothelial PAS domain protein 1a)
- grhl2a (grainyhead like transcription factor 2a)
- thrb (thyroid hormone receptor beta)
- barx1 (BARX homeobox 1)
- barx2 (BARX homeobox 2)
- foxi1 (forkhead box i1)
- foxi2 (forkhead box I2)
- eed (embryonic ectoderm development)
- znf148 (zinc finger protein 148)
- ifrd1 (interferon related developmental regulator 1)
- si:dkey-19b23
- rbmx (RNA binding motif protein X-linked)
- ankrd1a (ankyrin repeat domain 1a (cardiac muscle))
- nr5a1a (nuclear receptor subfamily 5, group A, member 1a)
- cited4a (Cbp/p300 interacting transactivator with ED-rich tail 4a)
- pdx1 (pancreatic and duodenal homeobox 1)
- ppil4 (peptidylprolyl isomerase (cyclophilin)-like 4)
- epas1b (endothelial PAS domain protein 1b)
- cited4b (Cbp/p300 interacting transactivator with ED-rich tail 4b)
- si:dkey-18a10
- grhl2b (grainyhead like transcription factor 2b)
- lef1 (lymphoid enhancer binding factor 1)
- lin9 (lin-9 DREAM MuvB core complex component)
